Mortierella alpina: curated Gene Ontology annotations
Source: UniProt-GOA
Evidence codes: EXP inferred from experiment; IDA direct assay; ISS sequence or structural similarity

alpha-linolenic acid metabolic process (biological process, GO:0036109)
- MAW3 (Acyl-lipid omega-3 desaturase (cytochrome b5), endoplasmic reticulum): involved in, IDA PMID:15538555

fatty acid biosynthetic process (biological process, GO:0006633)
- Q9Y8H5 (Delta(12) fatty acid desaturase): involved in, IDA PMID:10215899

protein histidyl modification to diphthamide (biological process, GO:0017183)
- CBR1 (NADH-cytochrome b5 reductase 1): involved in, ISS

tRNA wobble base 5-methoxycarbonylmethyl-2-thiouridinylation (biological process, GO:0002926)
- CBR1: involved in, ISS

unsaturated fatty acid biosynthetic process (biological process, GO:0006636)
- MAW3: involved in, IDA PMID:15538555

mitochondrial outer membrane (cellular component, GO:0005741)
- CBR1: located in, ISS

NADH dehydrogenase activity (molecular function, GO:0003954)
- CBR1: enables, ISS

acyl-lipid (8-3)-desaturase activity (molecular function, GO:0102866)
- DES1 (Acyl-lipid (8-3)-desaturase): enables, EXP PMID:9668087

acyl-lipid omega-3 desaturase (cytochrome b5) activity (molecular function, GO:0102859)
- MAW3: enables, EXP PMID:15538555

cytochrome-b5 reductase activity, acting on NAD(P)H (molecular function, GO:0004128)
- CBR1: enables, ISS

cytochrome-b5 reductase activity, acting on NADH (molecular function, GO:0090524)
- CBR1: enables, ISS

oxidoreductase activity (molecular function, GO:0016491)
- Q9Y8H5: enables, IDA PMID:10215899

oxidoreductase activity, acting on paired donors, with oxidation of a pair of donors resulting in the reduction of molecular oxygen to two molecules of water (molecular function, GO:0016717)
- MAW3: enables, IDA PMID:15538555
